insulin-like growth factor I binding
Macaca mulatta, Gene Ontology annotations

Binding to insulin-like growth factor I.

Identifier: GO:0031994
Synonyms: IGF-I binding
Parent terms: is a insulin-like growth factor binding
Aspect: molecular function
Evidence codes: IBA biological aspect of ancestor; IEA electronic annotation

Genes annotated directly (8):
- IGFBP4 (insulin like growth factor binding protein 4): enables, IBA
- IGF1R (insulin like growth factor 1 receptor): enables, IEA
- ITGB3 (integrin subunit beta 3): contributes to, IEA
- ITGA6 (integrin subunit alpha 6): enables, IEA
- ITGB4 (integrin subunit beta 4): contributes to, IEA
- IGFBP6 (insulin like growth factor binding protein 6): enables, IBA
- INSR (insulin receptor): enables, IEA
- ITGAV (integrin subunit alpha V): contributes to, IEA

Genes annotated directly: enables, IBA; IEA (4):
IGFBP3, IGFBP5, IGFBP1, IGFBP2
